Set: LEF1 29337183 ChIP-Seq mESC Mouse Stem
Species: Mus musculus
Database: Enrichr library ChEA 2022
Study: PMID:29337183
Set type: target genes near binding peaks of a transcription factor in ChIP experiments
Resource: https://maayanlab.cloud/chea3/

Genes (2335):
Aacs, Aak1, Aatf, Abca12, Abca4, Abcc1, Abcc4, Abcd3, Abcg1, Abhd11, Abhd12, Abhd12b, Abhd13, Abhd17c, Abhd2, Abhd3, Ablim1, Abtb2, Acad11, Acad9, Acadl, Acer1, Acer3, Acot1, Acot11,
Acot7, Acox1, Acp5, Acsf3, Acsl3, Acsl5, Actb, Actn4, Actr3, Acvr1, Acvr1b, Adamts17, Adamts20, Adamts1, Adamtsl1, Adarb1, Adcy9, Add3, Adk, Adm, Ado, Aebp2, Afap1l1, Afap1l2, Aff1,
Aff3, Afg2a, Agap3, Agbl5, Agfg2, Agmat, Agpat3, Agpat4, Ahcyl1, Ahcyl2, Ahi1, Ahnak, Ajuba, Ak3, Akap13, Akip1, Akirin1, Akr1a1, Akt1s1, Alad, Aldh1l1, Aldh1l2, Aldh3b2, Aldh4a1, Alg14,
Alk, Alkbh5, Alox12, Ambra1, Amn1, Amotl1, Amotl2, Ampd1, Ampd2, Ampd3, Anapc10, Anapc5, Ang, Angptl4, Ank1, Ank3, Ankrd10, Ankrd11, Ankrd22, Ankrd29, Ankrd35, Ankrd44, Ankrd50, Ano3, Ano4,
Antxr1, Anxa13, Anxa2, Ap1ar, Ap1b1, Ap3b1, Ap3m2, Ap4e1, Ap5b1, Apbb1ip, Apc, Apcdd1, Api5, Aplp2, Apoc4, Apold1, App, Appbp2, Appl2, Aqp7, Arap2, Arb2a, Arf4, Arf6, Arfip1,
Por, Arhgap17, Arhgap23, Arhgap24, Arhgap26, Arhgap32, Arhgap42, Arhgdib, Arhgef12, Arhgef16, Arhgef19, Arhgef2, Arhgef28, Arhgef3, Arid1a, Arid1b, Arid2, Arid3b, Arid5a, Arid5b, Arl13b, Arl15, Arl8b, Armc1, Arpc2,
Arrdc3, Arsg, Asah1, Asah2, Asap1, Asap2, Asb4, Asb7, Ascc1, Ascc2, Ascc3, Bnc1, Astn2, Atad2b, Atf2, Atf3, Atf6, Atf7ip, Atg10, Atg101, Atg16l1, Atg2a, Atg7, Atox1, Atp11b,
Atp12a, Atp13a4, Atp1a1, Atp1b3, Atp2a2, Atp2c2, Atp6v1a, Atp6v1c1, Atp9a, Atp9b, Atrnl1, Atxn1, Atxn7, Atxn7l1, Auh, Auts2, Aven, Avpi1, B4galnt3, Baalc, Bach1, Bach2, Bag4, Bahcc1, Baiap2l1,
Bambi, Barx2, Baz2a, Baz2b, Bbs2, Bbs9, Bcas3, Bckdha, Bcl10, Bcl11a, Bcl2, Bcl2l13, Bcl2l14, Bcl6, Bco1, Bcor, Bcr, Bcs1l, Bdh1, Bdkrb2, Bdnf, Bend3, Bhlhe23, Bicd2, Bin3,
Birc6, Blmh, Blnk, Blvra, Bmp2k, Bmp4, Bmp6, Bmp7, Bmper, Bmpr1a, Bnc2, Bnip3l, Boc, Bok, Bpifc, Braf, Bscl2, Bsnd, Btbd3, Btg2, Btg3, C1qtnf7, C2cd3, C2cd4b, C2cd5,
Cables1, Cachd1, Cacna1c, Cacna1d, Cacna2d2, Cacna2d3, Cacnb4, Cacng1, Cacng4, Cadm1, Cadps, Cage1, Calm1, Camk1d, Camk2a, Camk2g, Camsap2, Camta1, Capn10, Capn2, Capn5, Card14, Casq2, Casz1, Catip,
Cbfa2t3, Cblb, Cbr3, Cbs, Cbx3, Cbx4, Cbx5, Ccdc157, Ccdc33, Ccdc34, Ccdc61, Ccdc88c, Ccl1, Ccnd1, Ccng2, Ccr7, Ccser1, Cd2, Cd274, Cd44, Cd5, Cd55, Cd9, Cd93, Cdadc1,
Cdc14a, Cdc23, Cdc26, Cdc27, Cdc42bpb, Cdc42bpg, Cdca3, Cdca7, Cdca8, Cdh1, Cdh3, Cdh6, Cdhr2, Cdk17, Cdk5rap2, Cdk8, Cdkal1, Cdkl3, Cdrt4, Cdyl2, Cebpa, Cebpg, Cecr2, Celf1, Celsr1,
Celsr2, Cemip, Cenpm, Cenpu, Cep112, Cep250, Cep350, Cep63, Cep83, Cep85l, Cercam, Cerk, Cers2, Cers3, Cers4, Cers6, Cfap45, Cfl2, Cgn, Cgnl1, Cgref1, Chaf1b, Chchd6, Chchd7, Chd2,
Chd3, Chd6, Chd7, Chd9, Chek1, Chga, Chit1, Chmp4b, Chn2, Chp1, Chrna7, Chst11, Chsy1, Ciapin1, Cib2, Cirbp, Cish, Cited2, Ckap2, Clasp1, Cldn1, Cldn10, Cldn16, Cldn8, Clic4,
Clic6, Clip4, Clk3, Cln8, Clstn1, Clstn2, Clu, Cmip, Cmss1, Cmtm4, Cmtm6, Cnksr2, Cnn3, Cnot10, Cnot6l, Cnot8, Cnst, Cntfr, Coa4, Cobl, Cobll1, Col13a1, Col17a1, Col5a1, Commd1,
Commd9, Cops7a, Copz1, Cotl1, Cox4i2, Cox6a1, Coxfa4, Cpa6, Cpeb1, Cpeb4, Cpne8, Cpt2, Cpxm2, Cracr2a, Crb2, Creb3l2, Creb5, Creld1, Crhr1, Crim1, Crip3, Crlf3, Crnn, Crot, Cry1,
Cryaa, Cryl1, Cs, Csf1, Csgalnact1, Csnk1d, Csnk1g1, Cspg4, Csrnp1, Csrp2, Ctbp2, Scp2, Ctdspl, Ctif, Ctla4, Ctnna2, Ctnnb1, Ctnnbip1, Ctnnd1, Ctr9, Ctsb, Ctsc, Cttnbp2, Cuedc1, Cux1,
Cwc27, Cwh43, Cxcl14, Cxxc4, Cyb5a, Cyb5r4, Cybb, Cybrd1, Cygb, Cyp11a1, Cyp17a1, Cyp1b1, Cysrt1, Cyth1, Daam1, Dad1, Dag1, Dapk3, Dapl1, Dcaf6, Dcbld1, Dck, Dclk3, Dcn, Dcp1a,
Dct, Ddi2, Ddit3, Ddit4, Ddr1, Ddr2, Ddx31, Ddx39b, Ddx56, Ddx6, Dennd1a, Dennd2c, Dennd2d, Denr, Depdc1b, Depdc7, Deptor, Derl1, Dgcr2, Dgka, Dgkg, Dgki, Dgkz, Dhcr24, Dhrs3,
Dhx8, Dicer1, Dido1, Dip2b, Diras2, Dis3l, Dlgap1, Dlgap4, Dll1, Dlx1, Dlx2, Dlx3, Dmkn, Dmrtb1, Dnah17, Dnah2, Dnajb1, Dnajb12, Dnajb4, Dnajc11, Dnajc13, Dnm3, Dnmbp, Dock1, Dock4,
Dock8, Dock9, Dok4, Dok5, Dolpp1, Dot1l, Dpep1, Dpp4, Dpyd, Drc10, Drc8, Drg2, Dsc3, Dse, Dsg3, Dsg4, Dsp, Dst, Dstn, Dtnb, Dtx2, Dusp1, Dusp10, Dusp14, Dusp5,
Dusp7, Dym, Dynll1, Dynlrb2, Dyrk3, Dzip1l, E2f2, E2f3, Ebf2, Ebf4, Ecscr, Ect2l, Edar, Edaradd, Edem1, Eea1, Eef2k, Eeig1, Eeig2, Eepd1, Efcab14, Efcab5, Efna5, Efnb2, Egfl7,
Egfr, Egln3, Egr1, Egr3, Ehd1, Ehf, Ehhadh, Eif1, Eif2a, Eif2ak4, Eif2s1, Eif2s2, Eif4a1, Eif4a3, Eif4enif1, Eif4g2, Eif5a, Elf1, Elf2, Elk4, Ell, Elmod1, Eln, Elof1, Elovl5,
Elovl6, Emc7, Emilin2, Emp1, Emp2, Endod1, Endou, Enkur, Enpp2, Enpp6, Entpd3, Entpd8, Eogt, Epas1, Hlf, Epha2, Epha4, Ephx3, Epn3, Eps8, Erbb3, Erc2, Ereg, Ergic1, Erich1, Ern1,
Erp29, Errfi1, Espl1, Esrp1, Esrp2, Esrrb, Ets2, Etv3, Etv4, Etv5, Etv6, Eva1c, Exoc2, Exoc4, Exoc6b, Exph5, Ext1, Extl1, Eya2, Ezr, F11r, F3, Faah, Fabp12, Fabp4,
Fabp5, Fabp6, Fam107b, Fam110b, Fam117a, Fam117b, Fam120a, Fam124b, Fam131c, Fam13c, Fam20b, Fam222b, Fam32a, Fam3c, Fam50b, Fam53b, Fancc, Fancl, Farp1, Fat2, Fbln1, Fbrs, Fbrsl1, Fbxl17, Fbxl22,
Fbxl6, Fbxo16, Fbxo28, Fbxo32, Fbxo42, Fcamr, Fcgbp, Fchsd2, Fem1b, Fermt2, Fgd6, Fgf2, Fgf21, Fgfr2, Fggy, Fhdc1, Fhit, Fhl3, Fhod3, Fignl2, Filip1, Filip1l, Fjx1, Fkbp9, Flg2,
Fmn1, Fmnl2, Fmo2, Fmo5, Fnbp1, Fndc3a, Fndc7, Fnip2, Focad, Fos, Fosb, Fosl2, Foxe1, Foxe3, Foxn3, Foxp1, Fpr2, Fras1, Frem1, Frmd4a, Frmd4b, Frmd5, Frmd6, Frmd7, Frs2,
Fry, Fryl, Fsd2, Fth1, Fto, Fubp3, Fut2, Fyco1, Fyn, Fzd1, Fzd10, Fzd5, Fzd8, G3bp2, Gab1, Gabre, Galnt1, Galnt18, Galnt2, Galnt6, Gas2l3, Gas7, Gata6, Gca, Gclc,
Gclm, Gcnt1, Gcnt2, Gdf6, Gdpd1, Gem, Gemin7, Gfod1, Gfra3, Gga1, Gga3, Ggact, Ggt6, Galt, Gigyf2, Gipc2, Gja1, Gja3, Gja5, Gjb2, Gjb5, Gjb6, Gk5, Glce, Gldc,
Glg1, Gli2, Gli3, Glo1, Gmds, Gmeb2, Gna13, Gna14, Gnaq, Gnaz, Gnb1l, Gng12, Gnl3l, Gnpda1, Gnptab, Golga7b, Golim4, Gpam, Gpatch2, Gpc1, Gpc5, Gpcpd1, Gpn2, Gpnmb, Gpr107,
Gpr132, Gpr15, Gpr155, Gpr156, Gpr160, Gpr161, Gpr87, Gprasp3, Gps1, Gpsm2, Gpt2, Gpx1, Gpx7, Grap2, Grhl2, Grhl3, Grik1, Grik3, Grik4, Grk5, Grm4, Grm7, Grm8, Grpel1, Gsdma,
Gsg1, Gsk3a, Gss, Gsx2, Gtf2b, Gtf2f2, Gtf2i, Gtf2ird1, Gtf3c6, Gtpbp1, Gtpbp2, Gulp1, Gxylt2, Gys2, Hace1, Hadh, Hal, Has2, Havcr1, Hcar2, Hcn2, Ppox, Hdac4, Hdac5, Hdhd3,
Heatr6, Hectd1, Hecw2, Hells, Hes1, Hexb, Hhat, Hibadh, Hic2, Hif1a, Hint3, Hip1, Hipk2, Hivep2, Hmces, Hmgcs2, Hmgn3, Hnf1a, Hnrnpa3, Hnrnpab, Hnrnpd, Hnrnpl, Hnrnpu, Hook1, Hopx,
Hoxa2, Hoxa3, Hoxa5, Hoxb1, Hoxb3, Hoxb4, Hoxc13, Hs1bp3, Hs6st1, Hsd17b3, Hsd17b4, Hsdl2, Hsp90aa1, Hspa1a, Hspa1b, Hspa1l, Hspa8, Hspb1, Hspb3, Hspb8, Htr1d, Htra1, Hunk, Hyal1, Iah1,
Ica1, Ice1, Id1, Id2, Idh1, Ier2, Ier3, Ier5, Iffo2, Ifitm10, Ifrd1, Ift52, Igf1r, Imp3, Igsf23, Igsf3, Igsf8, Ikbkg, Ikzf3, Il10rb, Il12rb2, Il1r1, Il1r2, Il1rap, Il1rapl1,
Il21, Il23a, Il23r, Il24, Il25, Il6st, Inafm2, Incenp, Inf2, Inhbb, Inip, Inpp5f, Insr, Ints9, Iqce, Iqch, Iqgap1, Iqsec1, Irf2, Irf2bp2, Irf9, Irs2, Irx1, Ism1, Ism2,
Isoc1, Isy1, Itfg1, Itga2b, Itga6, Itgav, Itgb3, Itgb5, Itgb6, Itih5, Itk, Itm2b, Itm2c, Itpkb, Itpkc, Itpr2, Itpr3, Itpripl1, Itsn2, Ivl, Ivns1abp, Jade1, Jag1, Jakmip2, Jakmip3,
Jarid2, Jmjd4, Jmy, Jun, Junb, Jund, Jup, Kalrn, Kank1, Kansl1l, Kat2b, Kat7, Kat8, Katna1, Katnbl1, Kazn, Kbtbd12, Kcmf1, Kcna6, Kcnh1, Kcnj12, Kcnj2, Kcnk5, Kcnk9, Kcnmb2,
Kcnn3, Kctd1, Kctd10, Kctd16, Kctd6, Kdm1a, Kdm2b, Kdm4a, Rbp2, Kdm5c, Kdm6b, Kdm7a, Khsrp, Kif11, Kif14, Kif21a, Kif26a, Kif26b, Klf3, Klf4, Klf6, Klf7, Klhl5, Klhl8, Kmt2a,
Kpna1, Kpna2, Kpna7, Krabd3, Kremen1, Krt14, Krt17, Krt19, Krt20, Krt23, Krt25, Krt27, Krt28, Krt31, Krt32, Krt33b, Krt39, Krt74, Krt75, Krt76, Krt79, Krt8, Krtap13-1, Krtap24-1, Krtap3-3,
Krtap8-1, Lama3, Lama5, Lamb1, Lamb3, Lamc1, Lamc2, Lancl1, Lap3, Larp1b, Lars2, Lax1, Lbr, Lclat1, Ldb2, Ldlrad3, Ldlrad4, Ldlrap1, Lekr1, Lelp1, Lemd2, Lgals12, Lgals3, Lgals4, Lgalsl,
Lgr4, Lgr5, Lgr6, Lgsn, Lhfpl4, Lhx2, Lias, Lima1, Limk2, Lims1, Lingo1, Lipc, Lipg, Lipm, Lipt2, Litaf, Lman1l, Lmna, Lmo2, Lmo4, Lmo7, Loxl2, Lpar3, Lpcat1, Lpcat2,
Lpcat3, Lpgat1, Lpin1, Lpin3, Lpp, Lrch1, Lrig1, Lrig3, Lrp1, Lrp11, Lrp6, Lrp8, Lrrc1, Lrrc36, Lrrc51, Lrrc8c, Lrrc8d, Lrrfip1, Lrrk1, Lsm8, Ltbp1, Luc7l3, Lyn, Lypd6b, Lyrm7,
Lyst, Mab21l3, Macf1, Macrod1, Macrod2, Mad1l1, Bap1, Magi3, Mamdc2, Maml2, Maml3, Man1c1, Man2a1, Man2c1, Map10, Map1b, Map2, Map2k4, Map2k6, Map3k1, Map3k13, Map3k5, Map4k3, Map4k4, Map4k5,
Map7, Map7d1, Mapk8ip2, Mapkap1, Mapkapk2, Mapkapk3, Mark2, Mark3, Mark4, Mast2, Mast4, Matn2, Maz, Mb21d2, Mbnl1, Mbnl2, Mboat1, Mboat2, Mbtps1, Mcc, Mcee, Mcur1, Mdfi, Mdga2, Mdm4,
Med12l, Med13l, Med18, Med30, Med4, Megf9, Meis1, Meis2, Memo1, Mertk, Metrnl, Mettl24, Mettl8, Mfap4, Mff, Mfhas1, Mfn2, Mfsd12, Mfsd2a, Mfsd6, Mgat5, Mgll, Mgrn1, Mgst1, Mical2,
Mical3, Micall1, Micall2, Micu1, Micu3, Mid1, Mid2, Mif4gd, Mink1, Mipep, Mitf, Mknk2, Mlec, Mllt11, Mmachc, Mmd, Mnat1, Mnd1, Mob3b, Mob4, Mocs2, Mok, Mon1b, Mon2, Morc3,
Morc4, Morn1, Moxd1, Mpp7, Mppe1, Mpped2, Mprip, Mpv17l2, Mpzl2, Mreg, Mrpl1, Mrpl3, Mrpl48, Mrps31, Mrps33, Msi2, Msl2, Mst1r, Msx2, Mt4, Mta2, Mta3, Mtch1, Mtcl1, Mtfr1l,
Mthfd1l, Mthfd2l, Mtmr12, Mtrf1l, Mtss1, Mturn, Mtus1, Muc13, Mvb12b, Mvd, Mxd1, Mxi1, Myb, Mycl, Myh14, Myh9, Myl10, Myl12b, Mylip, Myo10, Myo18a, Myo1e, Myo3b, Myo5a, Myo5b,
Myo6, Myocd, Myof, Myom3, Myrfl, Myzap, N4bp2, Naa15, Naa25, Naglu, Nap1l4, Napg, Nav2, Nbn, Nck2, Nckap5, Ncoa1, Ncoa2, Ncoa3, Ncoa4, Ncor2, Ncs1, Ndel1, Ndrg1, Ndst1,
Ndufv3, Nebl, Nedd4l, Nedd9, Nek1, Nek11, Nek2, Nek6, Nemf, Nenf, Nfatc4, Nfe2l1, Nfe2l3, Nfia, Nfib, Nfil3, Nfkb1, Nfkbia, Nfkbiz, Nfyb, Ngly1, Nhlh2, Nhlrc2, Nhlrc3, Nhp2,
Nhsl1, Nin, Nipal3, Nipal4, Nkapl, Nkd1, Nkx1-1, Nln, Nme5, Nmnat2, Nod1, Nol10, Nop14, Nos1ap, Notch1, Notch2, Notch3, Npas2, Npas3, Npc1, Npffr1, Nphp4, Nr4a1, Tec, Sf1,
Nrarp, Nras, Nrbf2, Nrg2, Nrip1, Nrp2, Nsd1, Nsmce2, Nsun6, Nt5c2, Ntng1, Nuak2, Nucb2, Nucleolin, Nudt13, Nudt3, Nup188, Nup210, Nup35, Nup85, Nupr1, Nxn, Nxt1, Ocln, Odf1,
Odf2l, Oit3, Olig3, Opa1, Opcml, Ophn1, Oprd1, Oprm1, Id3, Orai2, Ormdl3, Osbpl1a, Osbpl3, Osbpl5, Osbpl8, Osbpl9, Oscp1, Osgin1, Otud7a, Oxct1, Oxr1, P4ha1, Pabpn1, Pacsin2, Padi1,
Padi4, Pak3, Pak4, Palld, Palmd, Pank1, Pank3, Panx3, Pag1, Pappa, Papss1, Paqr5, Pard3, Pard6g, Parm1, Parp11, Parva, Parvb, Pate4, Pawr, Pax9, Pbx1, Pcdh1, Pcdh19, Pcdh7, Pcgf5,
Pcmtd1, Pcsk5, Pcsk6, Pcyox1, Pdcd4, Pde10a, Pde12, Pde4b, Pde4d, Pde4dip, Pde7a, Pdgfa, Pdhx, Pdik1l, Pdk1, Pdzd2, Pdzrn3, Pebp4, Peli1, Pemt, Per1, Per2, Perp, Pex14, Pex16,
Pex26, Pex7, Pfas, Pfdn2, Ggt1, Pgm2l1, Phactr2, Phactr3, Phactr4, Phc1, Phex, Phf12, Phf21a, Phf5a, Phlda3, Phldb1, Phlpp1, Pias1, Pibf1, Pigc, Pigu, Pigv, Pik3cb, Pik3r3, Pim1,
Pip4k2a, Pip5k1a, Pitpnm3, Piwil1, Pkig, Pkm, Pkp1, Pkp4, Pla2g2e, Pla2g2f, Pla2g4c, Pla2r1, Plag1, Plb1, Plbd1, Plcd3, Plcg1, Plcl1, Plcxd2, Pld1, Plek2, Plekha1, Plekha6, Plekha7, Plekhg1,
Plekhg3, Plekhg6, Plekhh2, Plekhh3, Plin1, Plin2, Plk2, Plk3, Pls3, Plxdc2, Plxna1, Plxna2, Plxnb2, Pm20d1, Pmel, Pms2, Pnkd, Pnoc, Pnpla6, Pnpla8, Pogk, Polb, Pole3, Polg2, Poli,
Polr1d, Polr2a, Polr2i, Pon2, Pou2af1, Pou2f3, Ppa1, Ppa2, Ppfia1, Ppfia3, Ppfibp1, Ppfibp2, Ppia, Ppil3, Ppl, Ppm1f, Ppp1cb, Ppp1r13b, Ppp1r13l, Ppp1r1c, Ppp1r26, Ppp1r36, Ppp2ca, Ppp2r2b, Ppp2r3c,
Ppp2r5c, Ppp6r2, Prcc, Prdm1, Prdm10, Prdm16, Prdm6, Prdx2, Prdx6, Prickle1, Prickle2, Prim1, Prkar2a, Prkcb, Prkcd, Prkce, Prkch, Prkci, Prkcz, Pros1, Prr12, Prr5, Prr5l, Prrg4, Prss22,
Prss53, Psapl1, Psd3, Pskh1, Psma3, Psmb2, Psmb3, Psmd1, Psmd14, Psmd7, Pstpip1, Ptch1, Ptch2, Ptger3, Ptges, Ptges3, Ptgfrn, Ptgr2, Ptk2, Ptk7, Ptma, Ptms, Ptn, Ptpdc1, Ptpn1,
Ptpn13, Ptpn14, Ptpn3, Ptpn6, Ptpra, Ptprb, Ptprf, Ptprk, Ptprm, Pum1, Pum2, Pxdc1, Pxn, Pxylp1, Pycard, Pygb, Qdpr, Qtgal, Qtman, Rab10, Rab12, Rab15, Rab27b, Rab30, Rab40c,
Rab44, Rab4a, Rab8a, Rab8b, Rabgap1l, Rabggta, Rac1, Rad23b, Rad51b, Rai14, Ralbp1, Ralgapa2, Ralgds, Ralgps2, Ranbp10, Rangap1, Rap1gap2, Rapgef1, Rapgef4, Rapgef5, Rapgefl1, Rara, Rasal2, Rasgef1b, Rasl11a,
Rasl11b, Rassf5, Rassf6, Rassf9, Raver2, Rb1, Rb1cc1, Rbbp8, Rbbp8nl, Rbm15, Rbm20, Rbm25, Rbm43, Rbm47, Rbm4b, Rbm5, Rbms3, Rc3h1, Dsc1, Rcan1, Rcbtb2, Rcc2, Rchy1, Rdh10, Rdh12, Reep3,
Reep4, Reep5, Rel, Relb, Rell1, Rem2, Rere, Rerg, Rexo2, Rfc2, Rfx8, Rgmb, Rgs12, Rgs14, Rgs3, Rhbdf2, Rhbg, Rhobtb1, Rhoh, Ric3, Rin1, Rin2, Ripk4, Rmi2, Rmnd5b,
Rnase12, Rnd3, Rnf114, Zfp36, Rnf144b, Rnf149, Rnf169, Rnf180, Rnf20, Rnf216, Rnf222, Rnf41, Rnf43, Rnf44, Rnls, Rnpep, Rnpepl1, Rnps1, Robo1, Robo2, Ror1, Ror2, Rpgrip1l, Rpl13, Rpl38, Rpn2,
Rpp25l, Rprd2, Rps27, Rps6kc1, Rras2, Rreb1, Rs1, Rsbn1l, Rundc3b, Runx1, Runx2, Rxra, Ryk, S100a14, S100a2, S100a7a, S1pr3, Sack1f, Samd8, Saraf, Sash1, Sat1, Sc5d, Scaf11, Scamp1,
Scara3, Scarb2, Scel, Scfd2, Scmh1, Scml4, Scnn1a, Scnn1b, Sdc1, Sdc4, Sdhb, Sdk2, Sdr42e1, Sec11c, Sec14l1, Sec16a, Sec24a, Secisbp2, Selenbp1, Sema3e, Sema3f, Sema4a, Sema4b, Sema5a, Senp1,
Serbp1, Serinc5, Serp2, Serpinb5, Sertad3, Sesn1, Setbp1, Setd1b, Setd5, Setd7, Aig1, Sfi1, Sfn, Sgk1, Sgk3, Sgms1, Sgpl1, Sgpp1, Sh2d4a, Sh2d7, Sh3bp4, Sh3bp5l, Sh3pxd2a, Sh3rf1, Sh3rf2,
Shank2, Shb, Shc3, Shoc2, Shroom3, Sik1, Sik2, Sik3, Sike1, Sil1, Sipa1l1, Sipa1l2, Sipa1l3, Sir2l1, Siral2, Sirpa, Skap1, Slc10a6, Slc12a4, Slc12a8, Slc14a2, Slc16a10, Slc16a13, Slc16a6, Slc16a7,
Slc16a9, Slc17a5, Slc1a3, Slc22a2, Slc22a23, Slc23a2, Slc24a2, Slc24a3, Slc24a4, Slc25a1, Slc25a11, Slc25a17, Slc25a44, Slc25a45, Slc29a3, Slc2a1, Slc2a13, Slc2a7, Slc30a1, Slc31a1, Slc34a1, Slc35a3, Slc35f2, Slc35f6, Slc35g1,
Slc36a2, Slc36a4, Slc37a2, Slc37a3, Slc38a10, Slc38a2, Slc38a7, Slc39a10, Slc39a11, Slc39a3, Slc39a6, Slc3a2, Slc41a1, Slc41a2, Slc44a1, Slc44a2, Slc44a3, Slc48a1, Slc4a9, Slc52a3, Slc5a10, Slc6a2, Slc6a6, Slc7a1, Slc7a2, Slc7a6,
Slc7a8, Slc8b1, Slc9a5, Slc9b1, Slco2a1, Slit3, Slmap, Sltm, Slx4ip, Smad1, Smad2, Smad5, Smad6, Smad7, Smap1, Smarca2, Smg6, Smim13, Smim15, Smim3, Smim8, Smoc2, Smo, Smpd3, Smpdl3a,
Smu1, Smurf1, Smurf2, Smyd3, Snai3, Snap91, Sncaip, Snrk, Snrpd3, Sntb1, Sntb2, Snx24, Snx25, Snx27, Snx29, Snx32, Snx33, Snx7, Socs7, Sod1, Sorbs2, Xdh, Sorl1, Sos2, Sox15,
Sox21, Sox6, Sp6, Spag17, Spag5, Spata13, Spats2l, Specc1l, Spen, Spg7, Spink4, Spink5, Spint1, Spint2, Spns2, Spns3, Spop, Sppl3, Sptb, Sptbn1, Sptlc2, Sptssb, Spty2d1, Sqstm1, Srbd1,
Srd5a1, Srgap1, Srgap2, Srgap3, Srp68, Srpk2, Srrm2, Srsf5, Ss18, Ssbp3, Ssh2, Sst, Ssx2ip, St14, St3gal1, St3gal3, St6gal1, St6galnac1, St6galnac2, St6galnac6, St8sia1, St8sia6, Steap4, Stim1, Stk17b,
Stk24, Stk35, Stk38, Stk38l, Stmn1, Ston2, Stox2, Stpg2, Stra6, Stt3b, Stx7, Stxbp4, Sulf2, Sult2b1, Sun1, Sun2, Susd1, Susd6, Sv2b, Svil, Swsap1, Syn3, Syne2, Syngr1, Synj1,
Synj2, Syt17, Syt8, Sytl2, Tacc2, Tacc3, Tacstd2, Taf1b, Tamm41, Tanc1, Tango6, Tapt1, Tbc1d1, Tbc1d10a, Tbc1d22a, Tbc1d31, Tbc1d5, Tbc1d8, Tbc1d9, Tbcd, Tbce, Tbl1x, Tbl1xr1, Tcaim, Tcea1,
Tcerg1, Tcf12, Tcf4, Tcf7l2, Tcof1, Tcp11, Tdrd3, Tead1, Tecpr2, Tecr, Tekt5, Tenm2, Tenm4, Terf2, Tesc, Tet2, Tet3, Tex14, Tex2, Tex261, Tex264, Tfap2a, Tfap2b, Tfap4, Tfb1m,
Tfdp2, Tgfa, Tgfbr2, Tgfbr3, Tgif1, Tgm3, Tgm6, Thada, Thbd, Them4, Them5, Thnsl2, Thra, Thrb, Thumpd1, Thumpd3, Tiam1, Tiam2, Timcc, Timp3, Tjap1, Tjp2, Tk1, Tkt, Tlcd1,
Tle3, Tle4, Tle6, Tlk1, Tln2, Tlr3, Tlr5, Tm4sf20, Tm9sf4, Tmbim4, Tmbim6, Tmc2, Tmc8, Tmcc3, Tmco4, Tmem107, Tmem131, Tmem135, Tmem154, Tmem163, Tmem164, Tmem17, Tmem170b, Tmem184b, Tmem192,
Tmem196, Tmem205, Tmem229a, Tmem229b, Tmem239, Tmem260, Tmem45a, Tmem50a, Tmem64, Tmem65, Tmem87b, Tmem95, Tmf1, Tmod3, Tmpo, Tmprss13, Tmprss2, Tmprss9, Tmtc1, Tmtc2, Tnfaip8, Tnfrsf19, Tnfrsf1a, Tnfsf15, Tnfsf18,
Tnik, Tnk2, Tnks2, Tnni1, Tnpo3, Tnrc18, Tnrc6b, Tns3, Tob1, Tom1l1, Tomm5, Top1, Top2b, Tor1aip2, Tor3a, Tpd52l1, Tpm1, Tra2b, Traf3, Traf5, Trak2, Trib1, Trim11, Trim14, Trim16,
Trim2, Trim29, Trim41, Trim44, Trio, Trip11, Trit1, Trmt1, Trmt112, Trpm1, Trpm7, Trpm8, Trps1, Trpv1, Trpv3, Trub1, Tshz2, Tsku, Tspan14, Tspan18, Tspan2, Tspan5, Tspan9, Tspear, Ttbk2,
Ttc21a, Ttc23, Ttc3, Ttc39c, Ttc7b, Ttc9, Tti2, Ttl, Ttll11, Tuba1c, Tubb6, Tubgcp3, Tuft1, Tulp3, Twf1, Twsg1, Txn2, Txndc12, Txndc16, Txndc5, Txnip, Txnrd1, U2surp, Ubac2, Ubald1,
Ubap1, Ubap2, Ubc, Ube2h, Ube3c, Ubl7, Ubxn8, Ucp2, Uevld, Ugcg, Ugdh, Uggt2, Ulk4, Unc5b, Unc5c, Unk, Upf2, Upf3a, Upk1a, Upp2, Uqcrh, Ush2a, Usp10, Usp12, Usp2,
Usp22, Usp26, Usp3, Usp31, Usp32, Usp43, Usp44, Usp48, Usp53, Usp6nl, Usp7, Utp15, Utp6, Uvrag, Uvssa, Vac14, Vamp2, Vangl1, Vangl2, Vav3, Vcpkmt, Vdr, Veph1, Vezf1, Vgll4,
Vim, Vkorc1l1, Vps11, Vps13c, Vps13d, Vps28, Vps37b, Vps4b, Blm, Vstm5, Vti1a, Wdfy4, Wdr1, Wdr25, Wdr27, Wdr38, Wdr47, Wdr5, Wdr62, Wdr72, Wdr89, Wipf2, Wipi1, Wnk2, Wnt2b,
Wnt4, Wrnip1, Wwc1, Wwc2, Xkrx, Xpnpep1, Xpo5, Xpot, Xpr1, Rad51, Xrcc5, Xrra1, Xtbd1, Xylt1, Yap1, Yars2, Ybx3, Ypel2, Yrdc, Zbtb21, Zbtb24, Zbtb3, Zbtb38, Zbtb40, Zc3h11a,
Zc3h12a, Zc3h18, Zc3h8, Zc3hav1, Zdhhc13, Zdhhc21, Zdhhc3, Zdhhc5, Zfand1, Zfand3, Zfat, Zfhx3, Pex1, Zfp36l1, Zfp36l2, Zfp91, Zfyve26, Zfyve27, Zfyve9, Zhx2, Zkscan8, Zmat5, Zmiz1, Zmynd8, Znrf2,
Znrf3, Zranb2, Zswim1, Zswim4, Zswim6
